Organism: Mus musculus
Source: Gene Ontology annotations
Aspect: biological process
Evidence codes: IEA electronic annotation; ISO sequence orthology

Genes annotated directly (1):
- Tyrobp (TYRO protein tyrosine kinase binding protein): involved in, IEA; ISO

Further genes annotated to more specific terms (174):
Abcc1, Adam10, Adam9, Adora3, Ager, Aif1, Anxa1, Anxa3, App, Batf, Batf2, Batf3, Bcl10, Btk, C1qa, C1qtnf4, C5ar1, Camk4, Camp, Card6, Casp1, Cbl, Ccl3, Ccl5, Cd244a,
Cd300a, Cd48, Cd99, Chga, Clnk, Clu, Crtc3, Csf1r, Csf2, Ctsg, Cx3cl1, Cx3cr1, Cxcl5, Cxcr2, Dcstamp, Dnase1, Dnase1l3, Dock2, Dysf, Edn2, Enpp3, Epsti1, F2rl1, Fcer1a, Fcer1g,
Fcer2a, Fcgr3, Fcgr4, Foxp1, Fpr2, Fpr3, Gimap3, Gimap5, Gkn2, Gnai1, Gnaq, Gpr15lg, Grn, Grp, Havcr2, Hmgb1, Hspa12a, Hyal2, Ifi35, Ifnb1, Ifng, Ifngr1, Ifngr2, Ighe, Il10,
Il10ra, Il13, Il15, Il18, Il18rap, Il33, Il4, Irf4, Itgam, Itgb6, Itgb8, Jak2, Jmjd6, Jun, Kars1, Kcnj8, Kit, Kmt2e, Lbp, Lcn10, Lcp2, Lilrb4b, Ltbr, Lyn, Milr1,
Mir505, Mir7116, Mrgprb1, Mrgprb2, Mrgprx2, Myd88, Myo1f, Naglu, Nampt, Ndrg1, Nfkbiz, Nmi, Notch2, Npy, Nr4a1, Nr4a3, Pi4k2a, Pilrb1, Pirb, Pla2g10, Pla2g3, Plcg2, Prg3, Prkcd, Prkce,
Psen1, Pycard, Rab44, Rasgrp1, Rbpj, Rela, Relb, Rhoh, Sbno2, Scn11a, Scnn1b, Slamf1, Slc11a1, Slc18a2, Slc7a2, Snap23, Snca, Spi1, Stard7, Stk39, Stx11, Stxbp2, Stxbp3, Sucnr1, Syk,
Tex101, Tgfb1, Tgfbr2, Ticam1, Tlr1, Tlr2, Tlr3, Tlr4, Tlr6, Tlr9, Tmem106a, Tmem229b, Tnf, Tnfsf9, Traf3ip2, Traf6, Trem2, Trex1, Trpv1, Ubd, Vamp2, Vamp7, Wnk4, Ywhaz

GO term: myeloid leukocyte activation
A change in the morphology or behavior of a myeloid leukocyte resulting from exposure to an activating factor such as a cellular or soluble ligand.
Identifier: GO:0002274
Synonyms: myeloid leucocyte activation
Parent terms: is a leukocyte activation
Child terms with annotated genes: myeloid dendritic cell activation (32); myeloid cell activation involved in immune response (67); granulocyte activation (37); macrophage activation (76); monocyte activation (7); mast cell activation (35)
